microRNA set: negative regulation of melanin biosynthetic process (GO:0048022)
Species: Homo sapiens
Database: miEAA, GO Annotations indirect mature

microRNAs (21):
hsa-miR-1-3p, hsa-miR-10a-5p, hsa-miR-10b-5p, hsa-miR-149-5p, hsa-miR-155-5p, hsa-miR-183-5p, hsa-miR-19a-3p, hsa-miR-19b-3p, hsa-miR-29b-2-5p, hsa-miR-335-3p, hsa-miR-335-5p, hsa-miR-339-5p, hsa-miR-3620-3p, hsa-miR-3942-3p, hsa-miR-4720-5p, hsa-miR-5002-5p, hsa-miR-615-3p, hsa-miR-659-3p, hsa-miR-6748-3p, hsa-miR-7152-3p, hsa-miR-8066
